Organism: Mus musculus
Source: miEAA, miRTarBase mature

microRNAs (11):
- mmu-miR-466n-3p
- mmu-miR-188-3p
- mmu-miR-466l-3p
- mmu-miR-669f-3p
- mmu-miR-669m-3p
- mmu-miR-466d-3p
- mmu-miR-466a-3p
- mmu-miR-467g
- mmu-miR-3057-3p
- mmu-miR-466e-3p
- mmu-miR-297b-3p

microRNA set: Nfkbia
